# PMC4731966-13195 2015 167 MOESM9 ESM.xlsx-GSE36980 down-Unnamed 3

Organism: Homo sapiens
Source: Enrichr library Rummagene signatures
Set type: gene sets mined from supplementary tables of open-access papers
Resource: https://rummagene.com/

Labelled down (337):
UHMK1, SERPINI1, DDX18, BRD8, NUDT11, ENPP2, BLOC1S2, CREB1, USP47, KLF3, KCTD12, RNF170, PPA2, YWHAH, COPS9, PCSK2, RANBP2, PAK1, SPIRE1, COX7B, CDC40, ATP6V1B2, PSMB4, WSB1, FAABTP,
CDC14C, PRKCI, GABARAPL3, ACBD5, R3HDM1, UTRN, TTBK2, TMEM33, MYO6, FOLH1, HERC1, MAGEE1, MAP1LC3B, SETX, LTO1, PDK3, CYP4X1, MAPRE3, NETO1, TTC7B, EEA1, ARMCX3, CDC27, DNAJC10, SETD7,
STXBP5, SIN3A, ABHD6, RAB6A, DLD, PSRC1, SCG3, MAN2A2, FBXO9, AGTPBP1, THRB, LSM14A, SYNPO2, DLGAP1, ASH1L, TAOK1, KLHL7, PIGY, KCNJ3, CACNA1B, PAIP1, MAP3K2, KPNA2, TOMM20, ATPAF1,
NMNAT2, PTDSS1, KPNA1, SHQ1, SPCS2, CERT1, AP1S2, SETSIP, PRNP, YPEL5, SPIN1, CAPZB, CAPZA1, ANAPC4, USP6, SUB1, ANKDD1A, ANKH, USP9X, PHF20, NR2F2, CNOT8, GYG1, PGM2L1, AKAP6,
SORBS2, EXOC5, SPCS3, TRPC1, LDHA, NELL2, ANK2, DDX42, AAK1, SPAG9, TMEM14EP, STRBP, PRPF40A, COXFA4, GPSM2, PALM2AKAP2, RWDD1, YWHAQ, ANKRD46, KLHL3, KIF3A, KCNQ3, SAR1A, UPF3B, SET,
LRRC58, CHURC1, SMAD5, PTPRD, YWHAB, RAC1, DDX50, GPD1L, ITGB1, MAP1LC3B2, TMF1, PPP2R5E, NCOA1, NLGN1, CDC14B, GRIP1, BAG5, RAB27B, LRPAP1, CDC42, IPO7, UBE2G1, CD200, GPR22, CEP350,
PLEKHA3, DAPK1, ATP9B, IDS, LMBRD2, GRIK2, UPF3A, DSTN, SCN3B, TM2D3, HINT1, CAT, ARL8B, MAP3K12, COPS8, AMD1, VPS29, NUDT3, DHX30, ATE1, WDFY3, IVNS1ABP, CLPX, CNR1, HECA,
PIGC, YIPF5, USP32, RAB6D, SAV1, ACTR3, BCLAF1, PHF12, PLPBP, SETD2, SNX19, IFNGR1, CDK6, NOLC1, ATP6AP2, MAPK9, TIMP2, RPS21, DCUN1D1, TIMM17A, PTPRG, ADPRS, FEM1B, EID2, INPP5F,
HPRT1, CBR4, PCNP, APC, LPIN1, PRDX3, TMEM14C, KIF1B, TXNDC12, PBX1, KRAS, ACVR2B, PHF14, NUDT10, RAB6C, CLCN3, ATP6V1D, IFT54, THOC7, PRPF39, LRFN5, GAP43, CNOT7, RAB11A, DHX36,
UXS1, PSD3, PPHLN1, FYN, BTF3L4, RAB5A, MICU2, TAF9B, TMOD1, GTF2H1, ANKRD44, REEP1, UBE3A, HBS1L, SESN3, KARS1, EPRS1, PDZRN3, POLB, NDUFA5, ENAH, SEC63, ANK3, COQ10B, YWHAG,
TIPRL, IARS1, NARS1, UBE2G2, MKRN2, GABRG2, CSNK1A1, COIL, BEX2, HIVEP2, DEXI, DGKB, SLC6A15, XPOT, FYTTD1, RNF6, TRUB1, CRIM1, NCOA2, CPNE4, SAMD8, PPP2R5A, MKRN4P, HYCC2, SLIT2,
ADD2, KATNB1, RAB40C, PPP2R5C, KLHL15, ACVR2A, ANKMY2, SLC6A1, SHLD2, ACTG1, YTHDC2, RSPRY1, KCNAB1, MRPL3, SLC35E1, SERINC1, SLAIN2, YTHDC1, MKRN1, KLHDC2, PRMT8, MAP9, UAP1, FOLH1B, DPP8,
PREPL, NDUFAB1, LMO4, TMEM14DP, NDN, API5, HMGCR, MTMR2, GPHN, RABGAP1L, BTG2, PTEN, NRXN3, PANK3, SPTAN1, PANK1, PGK1, CIAO2A, ANKRD12, SPRED2, TSNAX, RASAL2, ARMC8, UBE2D3, MRPS23,
NDUFB8, SRP72, DNAJC6, GABARAPL1, BRAF, TPI1, BEX1, KCNS3, NMD3, VPS41, PDCD6IP, TMEM14B

Study: PMC4731966, GSE36980
